Gene list: Endothelial cell:Undefined
Species: Homo sapiens
Database: Enrichr library CellMarker Augmented 2021
Set type: marker genes of a cell type
Resource: http://biocc.hrbmu.edu.cn/CellMarker/

Genes (32):
- ITGB3 (integrin subunit beta 3)
- TEK (TEK receptor tyrosine kinase)
- APLN (apelin)
- FLT4 (fms related receptor tyrosine kinase 4)
- TSPAN7 (tetraspanin 7)
- SELE (selectin E)
- FLT1 (fms related receptor tyrosine kinase 1)
- F8 (coagulation factor VIII)
- ENG (endoglin)
- NOS3 (nitric oxide synthase 3)
- INSR (insulin receptor)
- THBD (thrombomodulin)
- A4GALT (alpha 1,4-galactosyltransferase (P1PK blood group))
- NT5E (5'-nucleotidase ecto)
- PROCR (protein C receptor)
- FGFR2 (fibroblast growth factor receptor 2)
- BMPR1A (bone morphogenetic protein receptor type 1A)
- TNFRSF17 (TNF receptor superfamily member 17)
- PTPRC (protein tyrosine phosphatase receptor type C)
- CEACAM3 (CEA cell adhesion molecule 3)
- MCAM (melanoma cell adhesion molecule)
- PDPN (podoplanin)
- CD34 (CD34 molecule)
- PROM1 (prominin 1)
- PECAM1 (platelet and endothelial cell adhesion molecule 1)
- CD209 (CD209 molecule)
- CDH5 (cadherin 5)
- KDR (kinase insert domain receptor)
- VCAM1 (vascular cell adhesion molecule 1)
- IL3RA (interleukin 3 receptor subunit alpha)
- EMCN (endomucin)
- ICAM1 (intercellular adhesion molecule 1)
